Compound: GSK2306394A
Species: Homo sapiens
Database: Probes & Drugs

Targets (4):
- PDXK (pyridoxal kinase): inhibitor; biochemical pActivity 5.72
- PIK3CB (phosphatidylinositol-4,5-bisphosphate 3-kinase catalytic subunit beta): inhibitor; biochemical pActivity 7.18
- PIK3CD (phosphatidylinositol-4,5-bisphosphate 3-kinase catalytic subunit delta): biochemical pActivity 7.1
- PIK3CG (phosphatidylinositol-4,5-bisphosphate 3-kinase catalytic subunit gamma): biochemical pActivity 5.8
